Organism: Homo sapiens
Source: miEAA, GO Annotations indirect mature

microRNAs (32):
- hsa-miR-573
- hsa-miR-6888-3p
- hsa-miR-8485
- hsa-miR-548aa
- hsa-miR-4775
- hsa-miR-6891-3p
- hsa-miR-106b-5p
- hsa-miR-6072
- hsa-miR-548ap-3p
- hsa-miR-3120-5p
- hsa-miR-548t-3p
- hsa-miR-4795-5p
- hsa-miR-20a-5p
- hsa-miR-519d-3p
- hsa-miR-526b-3p
- hsa-miR-33b-3p
- hsa-miR-455-5p
- hsa-miR-93-5p
- hsa-miR-1250-3p
- hsa-miR-520g-3p
- hsa-miR-520h
- hsa-miR-106a-5p
- hsa-miR-452-3p
- hsa-miR-3616-5p
- hsa-miR-20b-5p
- hsa-miR-17-5p
- hsa-miR-515-3p
- hsa-miR-497-3p
- hsa-miR-153-5p
- hsa-miR-590-3p
- hsa-miR-93-3p
- hsa-miR-519e-3p

microRNA set: germ-line stem cell population maintenance (GO:0030718)
